Organism: Rattus norvegicus
Source: miEAA, miRWalk GO mature

microRNAs (1):
rno-miR-146a-5p

microRNA set: GO0035166 post embryonic hemopoiesis
